# multiple congenital anomalies-hypotonia-seizures syndrome 2

Organism: Rattus norvegicus
Source: Rat Genome Database disease ontology annotations
Evidence codes: ISO sequence orthology

A multiple congenital anomalies-hypotonia-seizures syndrome that is characterized by X-linked recessive inheritance of dysmorphic features, neonatal hypotonia, myoclonic seizures and variable abnormalities involving the central nervous, cardiac, and urinary systems that has material basis in mutation in the PIGA gene on chromosome Xp22.

Genes annotated directly (1):
- Piga (phosphatidylinositol glycan anchor biosynthesis, class A): ISO from OMIM; ISO from ClinVar PMID:10087994

Identifier: DOID:0080139
Synonyms: DEE20; developmental and epileptic encephalopathy 20; early infantile epileptic encephalopathy 20; EIEE20; glycosylphosphatidylinositol biosynthesis defect 4; GPIBD4
Parent terms: is a early infantile epileptic encephalopathy; is a X-linked recessive disease; is a multiple congenital anomalies-hypotonia-seizures syndrome; is a developmental and epileptic encephalopathy
